# MP_ABNORMAL_EPENDYMA_MOTILE_CILIUM_MORPHOLOGY

Organism: Mus musculus
Source: MSigDB 2026.2.Mm, Mammalian Phenotype Ontology

any structural anomaly of the tiny, motile hair-like projections from the epithelial cells that line the ventricles in the brain and the central canal of the spinal cord, which beat in concert and to move cerebrospinal fluid around the central nervous system

Members (33):
Zmynd10, Tmem67, Ulk4, Dnah9, Ak9, Col18a1, Bbs1, Cfap70, Ccdc39, Cwh43, Gmnc, Foxj1, Bbs7, Mks1, Cetn2, Cep55, Hoatz, Pfdn5, Jhy, Dnaaf2, Rsph9, Kif19a, Kif6, Mcidas, Dnaaf5,
Pdcd6ip, Trip6, Ccp110, Rfx4, Arl6, Ccdc88c, Cfap54, Hydin

Exact source: MP:0011059
